Organism: Bos taurus
Source: Gene Ontology annotations
Aspect: cellular component
Evidence codes: IBA biological aspect of ancestor

Genes annotated directly: is active in, IBA (12):
SEPTIN1, SEPTIN10, SEPTIN11, SEPTIN12, SEPTIN14, SEPTIN2, SEPTIN3, SEPTIN4, SEPTIN5, SEPTIN6, SEPTIN7, SEPTIN8

GO term: septin ring
A tight ring-shaped structure that forms in the division plane at the site of cytokinesis; composed of members of the conserved family of filament-forming proteins called septins as well as septin-associated proteins. This type of septin structure is observed at the bud neck of budding fungal cells, at the site of cell division in animal cells, at the junction between the mother cell and a pseudohyphal projection, and also within hyphae of filamentous fungi at sites where a septum will form.
Identifier: GO:0005940
Parent terms: is a septin cytoskeleton; part of cytoskeleton; part of cell cortex
